Disease: cryptorchidism
Species: Saccharomyces cerevisiae S288C
Database: Alliance of Genome Resources disease annotations
Description: A developmental defect in which a TESTIS or both TESTES failed to descend from high in the ABDOMEN to the bottom of the SCROTUM. Testicular descent is essential to normal SPERMATOGENESIS which requires temperature lower than the BODY TEMPERATURE. Cryptorchidism can be subclassified by the location of the maldescended testis.
Identifier: DOID:11383
Synonyms: Abdominal Cryptorchidism; Bilateral Cryptorchidism; Cryptorchidism, Unilateral Or Bilateral; Cryptorchism; Inguinal Cryptorchidism; Undescended Testes
Parent terms: is a disorder of sexual development; is a testicular disease
Evidence codes: IEA electronic annotation; ISS sequence or structural similarity

Associated genes (7):
- PHO8 (alkaline phosphatase PHO8): implicated, ISS based on ALPG (Hsa) PMID:25860149
- GZF3 (Gzf3p): implicated via orthology, IEA based on GATA4 (Hsa)
- JHD2 (histone demethylase): marker via orthology, IEA based on Kdm5a (Rno)
- GAT1 (Gat1p): implicated via orthology, IEA based on GATA4 (Hsa)
- ECM5 (Ecm5p): marker via orthology, IEA based on Kdm5a (Rno)
- HSF1 (stress-responsive transcription factor HSF1): marker via orthology, IEA based on Hsf1 (Rno)
- ERV1 (flavin-linked sulfhydryl oxidase): marker via orthology, IEA based on Gfer (Rno)
